Structure: IL2DL
Species: Caenorhabditis elegans
Database: Alliance of Genome Resources curated wild-type expression
Description: Inner labial neuron
Identifier: WBbt:0004545
Parent terms: is a IL2 neuron; is a head neuron; part of IL sensillum dorsal left; part of anterior ganglion (post)

Genes expressed here (70):
- daf-38 (G-protein coupled receptor daf-38): (Nematoda Life Stage, in situ reporter) PMID:22665789
- tcl-2 (T-cell defective protein 2): (Nematoda Life Stage, in situ reporter) PMID:12679102
- dyf-3 (Clusterin-associated protein 1 homolog): (Nematoda Life Stage, in situ reporter) PMID:15713455
- lin-41 (Protein lin-41): (Nematoda Life Stage, expression assay) PMID:35622497
- lgc-38 (Gamma-aminobutyric acid receptor subunit beta): (Nematoda Life Stage, in situ reporter) PMID:27740909
- osm-3 (Osmotic avoidance abnormal protein 3): (Nematoda Life Stage, in situ reporter) PMID:7714894
- dma-1 (LRRCT domain-containing protein): (dauer larva Ce, in situ reporter) PMID:32997655
- daf-19 (RFX-like transcription factor daf-19): (Nematoda Life Stage, in situ reporter) PMID:20923979
- ddn-1 (Protein containing ALS2cr12 (ALS2CR12) signature): (Nematoda Life Stage, in situ reporter) PMID:29301909
- ceh-88 (Homeobox domain-containing protein): (L4 larva Ce, in situ reporter) PMID:32814896
- npr-10 (G-protein coupled receptors family 1 profile domain-containing protein): (Nematoda Life Stage, in situ reporter) PMID:34465863
- npr-5 (G-protein coupled receptors family 1 profile domain-containing protein): (Nematoda Life Stage, in situ reporter) PMID:19356718
- spg-20 (Inheritance of peroxisomes protein 1): (Nematoda Life Stage, in situ reporter) PMID:29301909
- ceh-100 (Homeobox domain-containing protein): (L4 larva Ce, expression assay) PMID:32814896
- gcy-19 (Guanylate cyclase): (Nematoda Life Stage, in situ reporter) PMID:16547101
- dop-6 (G-protein coupled receptors family 1 profile domain-containing protein): (Nematoda Life Stage, in situ reporter) PMID:27984591; (Nematoda Life Stage, in situ reporter) PMID:33378642
- clhm-1 (Calcium homeostasis modulator protein): (Nematoda Life Stage, in situ reporter) PMID:23884934
- daf-37 (G-protein coupled receptor daf-37): (Nematoda Life Stage, in situ reporter) PMID:22665789
- exc-7 (RRM domain-containing protein): (newly molted young adult hermaphrodite Ce, expression assay) PMID:32550450
- daf-1 (Cell surface receptor daf-1): (Nematoda Life Stage, in situ reporter) PMID:10887089
- unc-9 (Innexin;Innexin unc-9): (Nematoda Life Stage, in situ reporter) PMID:19621339
- enpp-1 (Ectonucleotide pyrophosphatase/phosphodiesterase C27A7.1;NUC domain-containing protein): (Nematoda Life Stage, in situ reporter) PMID:35334227
- klp-6 (Kinesin-like protein): (Nematoda Life Stage, in situ reporter) PMID:15753033; (Nematoda Life Stage, in situ reporter) PMID:33378642
- pnc-1 (nicotinamidase): (Nematoda Life Stage, in situ reporter) PMID:24753121
- cil-7 (CILiary localization): (Nematoda Life Stage, in situ reporter) PMID:26041936
- asic-2 (Degenerin-like protein asic-2): (Nematoda Life Stage, in situ reporter) PMID:29301909
- che-2 (WD_REPEATS_REGION domain-containing protein): (Nematoda Life Stage, in situ reporter) PMID:10518500
- mapk-15 (Mitogen-activated protein kinase 15): (Nematoda Life Stage, in situ reporter) PMID:28745435; (Nematoda Life Stage, in situ reporter) PMID:29301909
- ceh-30 (Homeobox protein ceh-30): (L4 larva Ce, in situ reporter) PMID:32814896
- ceh-39 (Homeobox protein ceh-39): (L4 larva Ce, in situ reporter) PMID:32814896
- arrd-4 (Arrestin C-terminal-like domain-containing protein): (Nematoda Life Stage, in situ reporter) PMID:33378642
- lag-2 (Protein lag-2): (Nematoda Life Stage, in situ reporter) PMID:18599512
- lys-1 (Lysozyme-like protein 1): (Nematoda Life Stage, in situ reporter) PMID:12176330
- egl-2 (Potassium voltage-gated channel protein eag): (Nematoda Life Stage, in situ reporter) PMID:10559392
- cho-1 (High-affinity choline transporter 1): (Nematoda Life Stage, in situ reporter) PMID:26705699; (Nematoda Life Stage, in situ reporter) PMID:24353061
- nphp-2 (ANK_REP_REGION domain-containing protein): (Nematoda Life Stage, in situ reporter) PMID:22393243
- unc-17 (Vesicular acetylcholine transporter unc-17): (Nematoda Life Stage, in situ reporter) PMID:33378642; (Nematoda Life Stage, in situ reporter) PMID:24353061; 1 more
- ncr-1 (NPC intracellular cholesterol transporter 1 homolog 1): (Nematoda Life Stage, in situ reporter) PMID:15509773
- tba-6 (Tubulin alpha chain): (Nematoda Life Stage, in situ reporter) PMID:20421600
- ceh-21 (Homeobox protein ceh-21): (L4 larva Ce, in situ reporter) PMID:32814896
- ccpp-1 (Cytosolic carboxypeptidase 1): (Nematoda Life Stage, in situ reporter) PMID:21982591
- daf-25 (Dauer abnormal formation protein 25): (Nematoda Life Stage, in situ reporter) PMID:21124868
- srab-12 (Serpentine Receptor, class AB (class A-like)): (Nematoda Life Stage, in situ reporter) PMID:15618405
- kpc-1 (Furin-like protease kpc-1): (Nematoda Life Stage, in situ reporter) PMID:23932402
- des-2 (Acetylcholine receptor DES-2-like protein;Acetylcholine receptor subunit alpha-type des-2): (Nematoda Life Stage, in situ reporter) PMID:9860996
- ceh-38 (Homeobox protein ceh-38;One cut domain family member): (L4 larva Ce, in situ reporter) PMID:32814896
- ceh-74 (Homeobox domain-containing protein): (L4 larva Ce, in situ reporter) PMID:32814896
- unc-86 (Transcription factor unc-86): (Nematoda Life Stage, immunohistochemistry) PMID:2257628; (Nematoda Life Stage, in situ reporter) PMID:33378642; 1 more
- ceh-82 (Homeobox domain-containing protein): (L4 larva Ce, in situ reporter) PMID:32814896
- top-1 (DNA topoisomerase 1): (Nematoda Life Stage, in situ reporter) PMID:22452997
- ceh-44 (Homeobox protein cut-like ceh-44): (L4 larva Ce, expression assay) PMID:32814896
- ceh-41 (Homeobox domain-containing protein): (L4 larva Ce, in situ reporter) PMID:32814896
- srg-5 (Serpentine receptor class gamma-5): (Nematoda Life Stage, in situ reporter) PMID:29293491
- srr-7 (Gustatory receptor): (Nematoda Life Stage, in situ reporter) PMID:29293491
- ceh-58 (Homeobox domain-containing protein): (L4 larva Ce, expression assay) PMID:32814896
- srh-71 (Serpentine Receptor, class H): (Nematoda Life Stage, in situ reporter) PMID:29293491
- ttll-11 (Tubulin polyglutamylase ttll-11): (Nematoda Life Stage, in situ reporter) PMID:29129530
- lgc-53 (Neur_chan_memb domain-containing protein): (Nematoda Life Stage, in situ reporter) PMID:27984591
- rab-28 (Ras-related protein Rab-28): (Nematoda Life Stage, in situ reporter) PMID:32101165
- unc-5 (Netrin receptor unc-5): (Nematoda Life Stage, in situ reporter) PMID:10631179
- osm-9 (Ion transport domain-containing protein): (Nematoda Life Stage, in situ reporter) PMID:9334401
- dop-3 (Dopamine receptor 3): (Nematoda Life Stage, in situ reporter) PMID:33378642
- ceh-48 (One cut domain family member): (L4 larva Ce, in situ reporter) PMID:32814896
- cfi-1 (AT-rich interactive domain-containing protein cfi-1): (Nematoda Life Stage, immunohistochemistry) PMID:11959845
- sox-2 (HMG box domain-containing protein;Transcription factor sox-2): (Nematoda Life Stage, RNA in situ) PMID:26153233; (Nematoda Life Stage, in situ reporter) PMID:26341465
- unc-39 (Homeobox protein unc-39): (Nematoda Life Stage, in situ reporter) PMID:33378642
- ace-3 (Carboxylic ester hydrolase): (Nematoda Life Stage, in situ reporter) PMID:26705699
- osm-6 (Intraflagellar transport protein 52 C-terminal domain-containing protein): (Nematoda Life Stage, in situ reporter) PMID:9475731
- ace-4 (Carboxylic ester hydrolase): (Nematoda Life Stage, in situ reporter) PMID:26705699
- cha-1 (Choline O-acetyltransferase): (Nematoda Life Stage, in situ reporter) PMID:24353061
